Organism: Homo sapiens
Source: Harmonizome dataset GeneRIF Biological Term Annotations
Set type: biological term
Association: gene-biological term associations from literature-supported statements describing functions of genes
Measurement: association by literature curation

Genes (358):
HRAS, MICA, ERG, MIR146A, MAPK13, LYL1, RUNX3, SPI1, NDRG1, HLA-E, FANCA, BIRC5, ABCG2, FLT1, MVP, TBC1D9, IGF1, NEWENTRY, SLC25A4, RARB, CSF3, IGFBP7, MMP9, PTPN11, EPC1,
CXCL12, TTC5, SNRPN, KIR2DS1, TET2, DDIT3, MTDH, MAPK1, SMARCA5, CYP1A1, ING5, SLC29A2, BIRC2, HLA-C, PSMB9, CD9, EPC2, CHEK1, SF3B1, NME4, CBL, DUSP7, CTNNB1, GLIPR1, TAP2,
AURKA, NFKB1, ADIPOQ, CCNB1, CALR, MEG3, SLC29A1, IDH1, ITGB3, EIF4EBP1, GFI1, TGFBR1, RUNX1, NAT2, TFRC, SPHKAP, PER2, DNAJC2, CD226, HPSE, HOXA4, KRAS, GSTP1, PRAME, XPO1,
HAVCR2, CSF1, MIR10A, PRDM2, PTTG1, PLK1, SKI, AXIN1, BAX, GATA1, ARHGAP26, BBC3, CREB1, ITGAV, AGPAT2, IL3RA, XIAP, MICB, DCK, CXCR4, MAPK7, TGM2, STAT5B, CBFA2T2, STAT3,
AVEN, CBFA2T3, ITGA5, KLRK1, CASP8, TERT, SOCS1, MIR96, POGLUT1, PON1, SEPTIN9, CXCL8, MYH11, PRDX2, MKNK1, JAK3, GSTT1, MYC, MLF1, IDO1, STAT5A, FLT3, TRIM24, ESM1, GSTO2,
MEFV, EGFR, CTCF, MAP3K10, LEO1, MTHFR, PRKCE, PROZ, NF1, ANGPT2, CXXC5, RAG1, RUNX1T1, MECOM, WASF1, EP300, CHIT1, HOXA5, FIP1L1, NME1, F3, MAP3K14, ST3GAL5, DNMT1, MIR100,
KIT, FLT3LG, LYN, DAPK1, LRP1, MIR124-1, HCK, SIGLEC5, PCNA, PBX3, NR4A3, CYP2D6, KLRD1, HOXA9, MIR223, TNFSF11, CD52, IRF3, IDH2, NUSAP1, INCA1, MIR199B, ALCAM, CSF3R, FGFR1,
LEP, MDM2, RARA, NFE2L2, IL2RA, BAK1, PIM2, DIABLO, BRCA1, FASLG, IRF8, MMP2, SFRP1, MIR15A, TP53, WT1, BHLHE41, ST8SIA4, NOL4L, LMO2, CBFB, TNFSF13, ABCB1, KMT2A, FOXM1,
XBP1, IL1RAP, RAD51, FHIT, CD274, MERTK, ANGPT1, ETV6, CD86, HLA-B, DNMT3B, MIR125B1, NCAM1, NOTCH2, EPOR, IL7, MCL1, IL23A, GSTM1, ERCC1, SIGLEC9, THPO, XPC, ERCC2, GLIS2,
TNFRSF18, DHH, CLEC12A, SPRED1, HIF1A, CD33, MAPK12, DDR1, FAS, HOXA10, IL6, MIR16-1, KLRC1, PTPA, ELANE, IL3, IFNA1, RAP1GAP, NPM1, ABCC4, SIGLEC7, YY1, BAALC, TNF, MPL,
EPS8, SIRPA, RHEBL1, DPP6, NUP98, SRI, RPS6, PDGFRA, E2F1, BABAM2, PTP4A3, TERF2, CYP2B6, PEBP1, REN, CD40LG, CNR2, MBL2, ENPP2, CFLAR, PIK3CD, MIR181B2, HOXA11, BACH1, CD34,
MIR663A, MIR181B1, CD19, HSPA5, SET, ABCC1, AGTR1, CEBPA, BCL2L11, KLF1, PLAUR, DLEU2, MUC1, MN1, AKT1, CTSG, KLF5, VEGFA, RPS6KB1, NOL3, ATM, BCL2, ID4, DLK1, PODXL,
TNFRSF10C, CTLA4, HOXA7, MPO, MEIS1, CAV1, NRAS, NTRK3, HOXD13, ZFP91, XRCC1, SPP1, CCND1, TET1, MDM4, NSD1, HMGB1, DNMT3A, HLX, CD14, BCORL1, TEK, WNT5A, TNFRSF10B, LEF1,
IKZF1, CDX4, MIR181A1, ANXA1, MIR126, CSF1R, MIR181A1HG, NQO1, ELK1, CBR1, NR4A1, CASP9, KITLG, BCL2L1, USP42, FOXO1, PLSCR1, CYP2E1, HMOX1, PHF6, XRCC3, TAP1, CDKN2A, FGR, GATA2,
MIR222, MIR370, TNFRSF10A, JAK2, CDA, CAT, HK3, TET3

Set: aml
Clonal expansion of myeloid blasts in bone marrow, blood, and other tissue. Myeloid leukemias develop from changes in cells that normally produce NEUTROPHILS; BASOPHILS; EOSINOPHILS; and MONOCYTES. (Experimental Factor Ontology, EFO_0000222)
